Organism: Mus musculus
Source: DIANA-TarBase v9

Targets supported by HITS-CLIP (10):
- Atad2b (ATPase family, AAA domain containing 2B)
- Carmil1 (capping protein regulator and myosin 1 linker 1)
- Cct6a (chaperonin containing TCP1 subunit 6A)
- Cryz (crystallin, zeta)
- Kif5b (kinesin family member 5B)
- Nbr1 (NBR1, autophagy cargo receptor)
- Nfya (nuclear transcription factor-Y alpha)
- Psmc1 (protease (prosome, macropain) 26S subunit, ATPase 1)
- Rps27l (ribosomal protein S27-like)
- Tgfbr2 (transforming growth factor, beta receptor II)

microRNA: mmu-miR-3064-5p
